C170
Homo sapiens, Harmonizome dataset Klijn et al., Nat. Biotechnol., 2015 Cell Line Gene Expression Profiles

cell line derived from colon (Klijn et al., Nat. Biotechnol., 2015)

Set type: cell line
Association: gene-cell line associations by differential expression of gene across cell lines
Measurement: gene expression by RNA-seq

High expression (790):
ZAN, STOX1, SEH1L, SNRPD1, RPL17, TXNL4A, ZNF837, C19orf25, TYMSOS, CEP76, HAUS1, CYRIB, DDX39B, TUBA1C, ATP6V1G2-DDX39B, GLS2, MORC4, MRPL49, AMD1, HSPE1, PIGW, RPL17-C18orf32, ZNF511, CATSPERZ, MEN1,
POLR1C, ZHX1-C8orf76, HSPE1-MOB4, NSMCE4A, C8orf76, METAP1, TYMS, PSMG2, ENOPH1, RNF139, USP14, C1QBP, ENOSF1, NTAQ1, MED31, AK1, EIF4E, ATP5F1D, TRAPPC4, TRMT112, NUP54, FASTKD2, TRMT10C, GSKIP, PPA2,
MRPL11, BANF1, KAT5, SAC3D1, MIR3656, CARM1, HNRNPC, COX18, GSDMA, NIF3L1, RPL29, WASHC5, ZNHIT2, NDUFB9, UBE2D3, SERPINB1, MRPL4, FIBP, CNOT7, TGFBR3L, MRPL44, PCNA-AS1, PCBD1, PRDX3, CCNP,
NDUFA7, HSBP1L1, ELAVL1, IPO7, ATAD2, DCTPP1, LOC100289361, MAIP1, PTCD3, RPLP0, PCNA, CLPP, FAM91A1, TBC1D31, H2AX, MISP, CCNA2, NPM3, ZNF561, RHOBTB3, SNORD60, CDKL1, ANAPC7, IFNGR1, ADI1,
SNORA16A, NICOL1, THOC1, MRPL16, INO80C, MED30, KEAP1, CD320, RPL13, SNORD50B, YRDC, CORT, ANAPC5, RPRD1A, CCDC51, EMC8, COPS9, TRIAP1, SNORD14E, HDHD5, CYB5A, LOC284023, RPAIN, IMP3, GALNT1,
ZWILCH, TATDN1, DERL1, PCOTH, TMEM128, C1QTNF9B, TOMM22, MRPL13, SHLD2, GUK1, UROS, HOXB7, SNORA57, FXN, RAN, STIP1, EIF5A, GSTCD, C19orf48P, SERTAD1, ADAM32, C14orf119, NSMCE2, MRPL52, SNORD58A,
UBL5, PGAM5, APRT, CHRNB1, SLBP, RCC1, GNRH2, PTGES3, NDUFA11, OLA1, MRPS15, COPS4, DOCK6, HSPD1, MRPL3, PPIH, AFAP1-AS1, GEMIN4, CLOCK, GSTM3, TIMM22, SNORA50C, S100A10, ACYP2, SF3B5,
ELAC1, MRPL1, SNHG9, ATL2, STAB2, DPP3, SNORD99, PHLDA2, NOP14, POLR2F, MIPEP, HMBS, FAT1, C6orf52, SNRPB, NAA38, PSMG1, DSCC1, C1orf53, CFAP97, MRTO4, FAU, ERN2, ADM5, YDJC,
SNRNP40, RPL9, SNORD58B, POLR2L, ITGB1BP1, ZNF169, SIRAL1, USP45, RBFA, RHOA, CDC37, METTL17, RELCH, LRR1, PPIL1, BMP4, INTS14, PTER, CDK1, TIMM21, NOP56, BIK, PHLDB2, ZHX1, TOE1,
PNPT1, SNORA31, ENTR1, STAMBPL1, MAD2L1, RNF138, GLRX3, SNORA23, SLC7A7, BBLN, RFESD, FECH, BCL2L15, CIDEC, ZNF558, PDZD8, PRMT3, TBR1, CRYL1, LYSMD2, MTBP, DIMT1, UBIAD1, RPL15, RAB11B,
PLAAT3, VAPA, ECHS1, EEF1A1, NOP14-AS1, POLE3, HPF1, SLC25A5, P2RY11, ORC5, AGMAT, STOML2, SMPDL3B, MRPS27, NDUFAB1, TRAPPC5, RBBP8, NOX1, PEF1, IER3IP1, TCP1, DDX28, DNAJC8, EPB41L2, PPP1R36,
GPR35, SKA1, SNRPG, TPGS1, MXD3, SLC25A5-AS1, ME2, BZW2, FHIT, MYCBP, FABP5, THUMPD1, RPS12, PAICS, BCAT2, PTBP1, MCCD1, CA9, CPOX, GJA9-MYCBP, MTFMT, ADNP2, ZGLP1, SLC30A9, PSMB3,
TRAPPC13, PTPN2, TXNL1, ELP6, AIMP2, HSPA14, SMIM3, ALDH9A1, NT5DC3, ARL5A, SNORD50A, MISO1, HYAL2, ARPP19, MRPL17, MFSD8, MYL12B, ZNF57, PNO1, RPUSD2, TRUB2, CMBL, CCNI2, TMEM191A, METTL8,
NOP10, PALD1, MRPL58, SNHG12, TRABD2A, TRIB1, LRPPRC, ARL2, API5, TACR2, SNORA61, CMSS1, MRPS2, BSG, PRPF19, OVGP1, GJC2, DYNC2I2, DNA2, RNF39, TPMT, IMPACT, UTP15, SNORD65, MOCOS,
CIMIP2B, RPSA, CSKMT, POLA2, CIMIP2A, UBB, PSMA5, ACTRT3, TRAPPC8, CCDC59, TMEM52, THEM4, PDSS1, EIF3I, SULT2B1, GADD45GIP1, SH2D3A, COMMD2, LRRC42, TRMT10A, KANSL2, NDUFA9, RFC5, POLR2G, SPR,
AEN, TIMCC, ACSL5, BCAS2, MRM3, MRPL43, LSM2, SAP18, CCT3, PPAN-P2RY11, MRPS22, IFRD2, CAPZA2, TNS4, GLOD4, MANEAL, PACRGL, ZNF414, CHAC2, DNAJC9-AS1, REEP6, RPAP2, METAP2, SYNCRIP, RN7SL2,
HADH, GSTZ1, TIMM44, GNL3, CCNB1, ATP5PB, GSTO2, ZNRF3, WRAP73, PDE12, THUMPD2, TFB2M, TRAP1, RPL35, ARHGAP12, SLC25A39, MRPS9, SDHAF3, RLIG1, MIR4745, GLYCTK, MT1E, TUBB4B, PIGY, SNORD14D,
GTF2E2, SLC12A2, PRR22, SNU13, CDC42, MRPS35, PRMT5-AS1, MCIDAS, RAVER1, CCDC57, NME1, TMSB10, XPNPEP3, USP6NL, HOXB9, SNRPA, PUS7, RANBP1, FAM204A, CEBPZ, SRP72, RPS18, TRMT5, MARS2, HNRNPL,
SOCS6, PTRHD1, ZMYND15, MRPL39, FUCA2, WARS2, RPS5, ADAP1, SNORA26, PEX7, SRSF6, CHRNA5, MRPL46, CMC1, SPNS2, RPS9, ABHD6, COMMD10, PNRC2, FAIM, RPL22L1, PLA2G12A, FAM47E, MED11, NDUFS3,
PSMD14, LIN7C, C9orf152, TMEM54, ABCD3, EEF2KMT, NUP107, MSH3, GDPD3, DDX18, MYO5B, C1orf122, SMAD4, SNRPC, NAPG, PPID, GGACT, NIP7, KYAT3, FDX2, STK39, MCMBP, GPD1, SELENOF, AK3,
WSB2, ZSCAN12P1, WDR36, SOX9, LETM2, MRPL57, TNFRSF1B, RASGRF2, MCRS1, MRPL54, AP1AR, GNPNAT1, ODC1, SNORD104, C9orf40, CHURC1, ASF1B, ACTR3B, C18ORF21, RPL41, TXNDC17, PGAP3, SLC67A1-AS, TNFSF12-TNFSF13, NUFIP1,
SNORD81, PSMD13, KRT18, CASP6, SCLY, PDCD6IP, SNORA7A, GTF3C6, TMED6, BRMS1, RPS26, NME1-NME2, VARS1, MSH4, NDUFB7, CHCHD1, SUPT4H1, MARCHF2, SRRM1, EGR1, RAB27B, PRMT1, PRELID1, AKR7A3, IL17RB,
NOB1, CEP20, CCDC192, MTFR2, GET3, RPL10A, THAP4, TSR1, RPP14, PPP2CA, QRSL1, FHL3, UQCC2, PSMD9, SLC25A15, INPP1, HSD3B7, CDKN1A, METTL4, MAP2K4, TMEM14A, FUT4, KCNQ1, SKP1, RPS16,
ATP9B, PA2G4, SNORD139, FAM171B, SIVA1, ETV7, SLC66A2, MIR3940, STX17-AS1, SH3BP4, VSIG10, TWSG1, RBMX, CIAO2B, SNORD83B, JAGN1, KDSR, SRM, RPL18, GSTM4, KRT8, SNORD34, SMIM45, WTAP, SKIC8,
UBE2I, TRAIP, AFG3L2, AKR7L, METTL5, FUT2, PHAF1, MRPS23, RPS28, C3orf49, BTF3, KANK3, OGFRP1, TMEM33, TFR2, TMA7, RPP25L, GORASP2, DAD1, EBNA1BP2, RANBP3, RPP38-DT, PAM16, MCM6, MARVELD1,
ADIRF, THYN1, PIH1D1, SLC38A5, NAE1, SRR, MIR4754, UBE2N, PPAN, SPCS1, DNMT1, AKR1A1, CDC123, LSMEM2, MIR4321, KHSRP, COX15, NUP133, UBA5, TEX10, MIS12, DNAH12, RPL36, PCCB, IL17D,
MMP15, RAD50, MTPAP, PGGHG, KITLG, PNLDC1, BATF2, FAM131B, SRSF2, MND1, PMM2, UQCRC2, RNPS1, POP5, CLUL1, ARMC6, ZNF518A, MTAP, TTK, FANCD2, LSM3, ERH, CPT2, LGALS4, CNNM3,
FBXO9, SHROOM1, SRSF3, PNP, NRARP, GEMIN5, CAMSAP3, AGPAT5, YEATS4, ADIRF-AS1, ZNF35, PSMB1, EIF4A1, NUDT19, HNRNPK, UXT, CENPV, C12orf43, SDHAF4, DNAJA3, RABL3, MCRIP2, CTDNEP1, AKAP19, PBX4,
POLR3K, ACTL6A, CAMK2D, MLH1, LRRC40, HSPA4L, SNORD49A, AMH, MAGOH, CNIH1, SNORD86, KLF16, LYAR, ARFIP1, NAA15, SMIM15, TOMM34, POGLUT1, SNORA68, LYRM1, DNAH2, SEPTIN10, CCNC, SATB2, LOC646778,
STXBP2, QNG1, ARHGEF10L, AXIN2, UNG, PDSS2, TSPO, HNRNPDL, PRPF40A, AIMP1, MRPL34, DPH7, SHQ1, PHB2, TSC22D1, MRPS28, CTDP1, TTLL12, ZMPSTE24, OCIAD1, DDAH1, MIR1181, RAB11A, C1QL3, CHUK,
GLB1L2, INTS7, CLDN7, BAD, SUPV3L1, TTLL13, PDF, DCTD, COQ3, ORC4, DPCD, PCLAF, PBK, SLC71A2, RPL21, PLEKHB2, GREP1, THNSL1, MIF, CATSPERD, PNPO, MACROH2A1, MIF-AS1, RDH5, BBC3,
GATB, NHP2, AP4S1, ARL2-SNX15, SLC25A19, CISD2, HSCB, IPO5, WDR43, ATP8B1, SUCLA2, CHCHD5, PKP2, DNAJA2, FARS2

Low expression (693):
ZNF230, BSDC1, ZNF26, PLEKHA8P1, ZNF222, SOS2, ZNF836, ZNF45, ZNF841, ZNF155, AARS1, GTF2I, RBM12B, ZNF432, MRI1, MSH6, SEC31A, ZMAT2, PHF20L1, MYO1H, TP53TG1, GON4L, ZNF84, HARS2, CLDN20,
SRPRA, ZNF420, ZNF613, CROT, HEATR5B, ZNF525, RDM1, EOLA2-DT, ANO6, ZNF266, ZNF585A, MIR3916, KCTD7, ARMCX3, KMT2E, CA5B, ARMCX6, AKAP13, ZNF140, RBM12B-AS1, SNX19, MIR641, PDCL3P4, PMS2P5, COX7A1,
TTN-AS1, CBY3, PPFIA4, CIMAP1B, PAOX, ZNF780B, NFE2L2, LINC02693, GPR156, ZNF134, ZNF772, FLJ42351, ZNF302, SNORD1C, LEMD2, ZNF417, ZNF529, MIR637, NIN, ZNF614, DNAAF9, ZNF615, ZNF845, MIRLET7D, ZNF595,
ZNF234, CDK14, LOC100507291, ZNF461, HERC2P10, SOS1-IT1, CTNNA1, ZNF223, PLXND1, AMZ1, LOC100133039, TAB3, UQCRBP1, DSN1, MED12, SNORA5B, SLFN5, SECISBP2L, ZSWIM8-AS1, DRC2, RAB30-DT, EID3, DNAJB2, DQX1, ZSWIM8,
MARF1, SCN1B, SIX1, KRABD3, STAT2, PCAT6, FNBP1, TMEM151A, ZNF605, ZNF419, BICD2, ZNF571-AS1, ZNF239, ZNF449, SNORD119, SRGAP2B, CCDC28B, MAFG, TP53INP2, THBS2, OLFML2A, SLC25A53, HNRNPA3P1, TBC1D9, LOC283887,
BRSK1, ZBTB43, CHFR, ZNF599, ABCB6, RASA1, TMCC1-DT, LOC220729, PGM5P2, GPAA1, GRIPAP1, CLIC2, RDH12, ZNF274, ARID4B, LOC401320, ZNF350, SLC4A1, VEGFB, RTN4RL2, MTCL2, TTN, ZNF586, NGFR, CFAP20DC,
TNK2-AS1, ANKAR, PDGFC, NUCB1, MYEF2, ZNF512B, CPLANE1, PRMT2, ATG4D, ZNF14, ELOVL5, TMED4, CBLB, USP24, BOD1L1, SYT2, AS3MT, RNR2, SCUBE3, NOMO2, HTR2B, MIR324, LOC729603, DCAF7, ITGAM,
LINC00115, ATF7IP, GSDME, MAP4K5, ADNP, MINDY2, ZNF93, TTC14, SRGAP2, RPL32P3, MGAT5B, MACO1, NRDC, SIRPA, NR3C1, SEC63, FER1L5, LRRC37A6P, MAGI2, BCL2A1, PCNP, TBKBP1, C1orf220, CLINT1, ZNF585B,
ANKRD36C, DBN1, VPS13B, ERMP1, ZNF28, ADAMTS4, SEPTIN5, WNT9A, DHFR2, ETV3L, VEGFA, TCEA2, ADAMTSL4, SLC29A4, DOLPP1, PLB1, BNIP2, FER, ZFYVE1, SYNRG, ZNF649, CHD6, NFE2L1, EEF1G, SMG5,
ZNF571, ZNF567, CRNDE, CIDEB, SIPA1, ZNF75A, TLR9, PHF1, ALG10B, ADAM17, KLHDC8B, C11orf71, MED1, UAP1L1, DHX38, ZNF623, EFNB3, PYGL, MED23, SHF, KDM5B, CHD9, INAFM2, TOGARAM1, ENKD1,
RAB24, TUBB4A, SNORD97, OBSL1, SNX21, MFAP4, FADS1, RGS9BP, MSANTD4, UBXN7, PLEKHO1, AMOTL1, HERPUD2, PDZD4, PIGT, SYNGR1, LOC100506257, NRSN2, SIK2, ZFC3H1, SMG7, ERCC5, GJC1, HIPK2, CCDC142,
MAPK8IP1, TPM3P9, KAT7, ATP11C, ITGA2B, SDCBP2-AS1, JRK, COL27A1, ELMO2, GNAO1, ACOT8, H2AJ, LOC100506458, ZNF850, PHF13, CORO2A, KIF3C, ABL2, LOC728024, DIDO1, PDE4A, STPG3, RSF1, MORC2, RAB31,
KHDC1, TMEM167B, ZNF546, ARNT, ZNF225, TNRC6A, ZNF264, CHST11, ZNF749, WBP2, RNF20, MTRNR2L2, ST6GAL1, GCC1, HERC1, USP32, KANSL3, SEZ6L2, LOC100130548, ZNF227, RASL11B, CIART, MTRNR2L8, ZNF821, ARHGEF25,
ZNF253, ARHGEF2, TPR, SMIM30, LOC100506276, KDM4A, IFT122, PRMT6, AAR2, RUMY2, HIVEP1, HECW2, DNM1P35, MN1, PCDHGB2, KCTD2, MIR4742, LOC728752, SLC35E3, ZNF480, XRN1, ZNF514, ARHGAP33, POGZ, STK40,
BCL2L2, MED22, BPTF, TRIM23, EXOC1, ERVK13-1, BRWD1, PCDHGB1, ZNF404, ZBTB34, ITGA5, ZNF551, RNF19A, SYNE4, SPDYE1, CERCAM, DYSF, ASXL1, NBPF8, RABL2A, CNPPD1, FAM219A, RYR1, CCDC87, MYO15A,
SNRPGP15, HEMK1, DYNC2I1, ZNF512, SUDS3, MEF2D, LOC100506596, AFAP1L1, PCDHGB3, PCDHGB4, HLTF, PCDHGA5, SLC35E2A, PTPRS, CEP350, YPEL5, RSRC1, SNORA50A, SLC38A2, STRADA, SEC14L1, LOC284009, FCHSD1, PCDHGA4, USP34,
DNAH17, PCDHGA6, MAP7D3, PCDHGA2, PCDHGA7, XRCC1, PCDHGB6, LOC644961, PCDHGC3, PCDHGA1, JMJD6, PANK2, PCDHGA11, ZNF343, ARHGEF10, RASSF4, ZFTA, PFDN4, PLCG1, SLX4, IRGQ, PCDHGA12, PCDHGB7, CRCP, HLA-L,
VPS37D, SEL1L, PCDHGA3, PLAGL2, CLCN7, PCDHGB5, PDE6B, MSN, DDAH2, EVA1B, PDPR, PCDHGA8, LOC100505951, ARHGAP19, LOC100506302, ABL1, CYP1A1, NECAB3, PCDHGA9, VPS41, ETV3, HIF1A, PCDHGC4, PHLDB3, RNF24,
ALS2, PRAF2, BMPR2, RDX, LOC100506207, DNAJB5, FBXO38, ZGPAT, RIMKLB, A4GALT, LOX, PCDHGC5, HELZ, ZNF701, RASA4B, ZNF114, QKI, LOC100507373, KIDINS220, RHOQ, ZMYND8, C8orf44, DLEU2L, ZBTB10, DAAM1,
RBKS, HECTD2, ANKRD36B, NFYA, RPS6KC1, OTUD7B, GPCPD1, TM9SF4, KDM3A, INTS4, ROBO1, NUP98, CBS, EML3, KCNE2, RAPGEF1, MAPT, HSPB6, TMEM232, LOC100129216, LOC100130357, FOXJ3, KDM5C, CRTC2, SH3BP5L,
TSPYL4, NOP9, MNMIP1, NFATC1, ATAD2B, DUOX1, TRIM46, LOC100127974, ULK1, BLCAP, WDR45, AMDHD2, HMGCR, MIS18BP1, IFT140, PFN4, LOC100129917, MAP2K7, TRRAP, ORAI2, APPL1, HIF1A-AS2, PHKB, KHDC4, STIM1,
AAK1, PARVB, PBXIP1, TRIQK, LOC100132352, HECTD4, TGIF2, FOXO3, ZDHHC8, KDM5A, ZNF12, LYST, ATP13A3, HAPLN3, UCKL1-AS1, PIAS1, CNPY4, ANKHD1, SSH2, INO80B-WBP1, CLCN6, NEXN, ZNF483, RIT1, MAN2B1,
ZNF235, ANKRD36, NCOA3, SPOCK1, RFLNB, TMEM185A, YY1AP1, NBR1, SELPLG, ZNF813, COL4A4, INO80B, ATP2B4, RBM7, YEATS2, STS, FAM219B, SMURF1, PRSS12, MECP2, GDI1, MIR1178, ZBTB41, ANKHD1-EIF4EBP3, MNS1,
PCDHGA10, AOPEP, NCKAP5L, FAM228B, CERS4, ZBTB40, LOC653739, ANKRD31, H2BC18, SMC6, PPP1R27, ARHGAP24, PEAK1, CRLF1, PCMTD1, CABLES2, ACHE, NRBP2, RNF121, MRC2, LOC100128653, OSMR, DNMT3A, TMEM25, FHL1,
SLIT2, TSC1, DST, BAHD1, SMO, TNK2, GOLGA2, CREBZF, OFD1, GGCX, FAM168A, SYDE1, RICTOR, GALNS, ZFAND3, ZRSR2, PCOLCE-AS1, PHF2, HSPA1L, ETS1, EIF3A, CLIC4, ZNF37BP, GCNT2, DLK2,
KCNH3, BRAF, KRI1, EXOC7, ESF1, ZNF671, RGP1, ZNF513, VAT1, SERPINF2, PCDHB10, ZFP69, CDK5RAP2, MON1B, KCTD10, COL6A1, ADGRG4, PPP1R18, INPP5K, RAPGEF4, CCP110, ASB14, ARFRP1, RNF31, ZKSCAN1,
ZNF137P, TFEB, MIR4258, TSC22D4, CD2BP2, LINC00926, LOC100294341, ARFGAP3, JRKL, BNIP3, DAB2IP, ZMIZ1, ATOSB, HSPA1A, LIMD2, C21orf58, NCBP2, LZTS2, INE1, RPEL1, GNAS, SLC24A5, NBPF15, ATG2B, LINC01465,
LOC100288069, LINC01089, PHF21A, CDK6, CBL, DISP2, ZNF283, RASAL2-AS1, PMS2, NDUFC2, DHX34, ZNF609, LOC100653137, MIR186, NCDN, MIR4653, DBIL5P, MVD
